Organism: Caenorhabditis elegans
Source: WormEnrichr library GO Molecular Function 2018
Set type: genes annotated to a Gene Ontology molecular function

Genes (12):
- cdc-48.1 (Transitional endoplasmic reticulum ATPase homolog 1)
- cdc-48.2 (Transitional endoplasmic reticulum ATPase homolog 2)
- dvc-1 (DNA-dependent metalloprotease dvc-1)
- gldi-4 (ZZ-type domain-containing protein)
- otub-2 (ubiquitinyl hydrolase 1)
- rad-23 (UV excision repair protein RAD23)
- rpn-10 (26S proteasome non-ATPase regulatory subunit 4)
- sqst-1 (ZZ-type domain-containing protein)
- sqst-2 (ZZ-type domain-containing protein)
- sqst-3 (ZZ-type domain-containing protein)
- sqst-4 (ZZ-type domain-containing protein)
- sqst-5 (ZZ-type domain-containing protein)

Gene list: polyubiquitin modification-dependent protein binding (GO:0031593)
